Organism: Rattus norvegicus
Source: Rat Genome Database disease ontology annotations
Evidence codes: ISO sequence orthology

Genes annotated directly (3):
- Gjb6 (gap junction protein, beta 6): ISO from ClinVar PMID:25741868
- Pou3f4 (POU class 3 homeobox 4): ISO from CTD; ISO from OMIM; ISO from ClinVar PMID:19671658
- Gjb2 (gap junction protein, beta 2): ISO from ClinVar PMID:10049954; ISO from ClinVar PMID:10218527; ISO from ClinVar PMID:22000900; 2 more

Disease: X-linked deafness 2
An X-linked nonsyndromic deafness characterized by progressive conductive and sensorineural hearing loss and pathognomonic inner ear anomalies that has material basis in hemizygous or homozygous mutation in POU3F4 or upstream regulatory elements of this gene on chromosome Xq21.1.
Identifier: DOID:0111737
Synonyms: Deafness 3, conductive, with stapes fixation; Deafness, Conductive, with Stapes Fixation; DFN3; DFNX2; mixed deafness with perilymphatic gusher; Nance deafness
Parent terms: is a X-linked nonsyndromic deafness; is a Conductive Hearing Loss
